Compound: QUINALDINE BLUE
Species: Homo sapiens
Database: Probes & Drugs

Targets (8):
- BLM (BLM RecQ like helicase): biochemical pActivity 5.6
- MEN1 (menin 1): biochemical pActivity 5.25
- HTT (huntingtin): biochemical pActivity 5.55
- THRB (thyroid hormone receptor beta): biochemical pActivity 4.65
- FFP: biochemical pActivity 4.4
- KMT2A (lysine methyltransferase 2A): biochemical pActivity 5.25
- RORC (RAR related orphan receptor C): biochemical pActivity 5.1
- MAPT (microtubule associated protein tau): biochemical pActivity 6.05
